Regulator (lncRNA or gene): lnc-GNAT1-1
Species: Homo sapiens
Database: LncTarD

Positively regulated targets (1):
- PEBP1 (phosphatidylethanolamine binding protein 1): Colorectal cancer, tumor-suppressive function(+); PMID 27912775
